Gene set: Fetal and neonatal alloimmune thrombocytopenia
Species: Homo sapiens
Database: Enrichr library Rare Diseases GeneRIF ARCHS4 Predictions
Set type: genes associated with a disease
Resource: https://www.ncbi.nlm.nih.gov/gene/about-generif

Genes (200):
SIPA1 SH3BP1 UBA7 LAPTM5 ITGAM ZDHHC18 PILRA NBEAL2 PLEKHO2 NPL ZYX OSCAR CXCR1 RGS10 IL17RA MPEG1 ELF4 MGAT1 TNFRSF14 GP1BA TMEM140 MMP25 FPR1 LILRB2 GRAP2
ICAM3 LYN SPI1 CYBA STX11 PARVG VASP SIRPB2 CYTH1 LGALS9 FGD3 PIK3CD ARHGEF1 SECTM1 LILRA1 TCIRG1 ABTB1 PLEK SIGLEC14 TLN1 STAT6 CTSA SMAP2 CFP CHST15
RAC2 NLRC5 HLA-A HCK LSP1 TNFRSF10C RASGRP2 MARCHF2 PTPRJ ARHGAP27 LITAF SHKBP1 HK3 NCF1C PLBD1 OAZ1 SELPLG STK40 DOK2 NFAM1 NCF1B TYROBP PLCB2 ARHGAP30 VSIR
ARHGAP45 TAGLN2 TAP1 SIRPB1 IRF1 APOBR ITGAX EVI2B CDC42SE1 CD300LB HLA-B RASGRP4 CCR1 LCP1 PTGS1 NADK CLEC7A CD4 NCF1 ITM2B EFHD2 AOAH PTPN6 NCKAP1L ARRB2
TUBB1 ARHGAP25 TGFB1 WAS GNAI2 GPSM3 FCER1G C19orf38 ARHGAP4 FMNL1 CEACAM3 TBXAS1 CSF2RB NLRC4 CTD-3214H19.16 TLR8 APBB1IP TNFRSF1B TMEM127 ADGRE5 CYTH4 TREML1 MYO1G ARHGAP9 RPS6KA1
LRRC25 PTPN18 NOD2 MAX CORO1A RHOG MOB3A TYMP FGR PPP1R18 GLIPR2 GRK2 NCOA4 WIPF1 RGS14 CTDSP1 COTL1 LILRA6 PPM1M THEMIS2 MYO9B NCF4 NCF2 TFEB ARPC1B
SIGLEC9 AKNA CXCR2P1 HLA-E ARAP1 DAPP1 DOK3 CLEC12A HRH2 HLA-DRB1 LILRB3 ATG16L2 MYD88 SYK FERMT3 UNC13D PTAFR P2RY13 CD53 CSK SIGLEC5 PRKCD PSTPIP1 STXBP2 DPEP2
RGS18 PLEKHO1 SUN2 LILRA2 C11orf21 RASSF5 LRP10 CCDC88B ALOX5 CTSS C5AR1 ADAM8 PIK3R5 IFITM2 RUFY1 HCLS1 RIN3 TLR2 TMBIM1 EHBP1L1 MYO1F CXCR2 R3HDM4 FCGR3A GMIP
